Organism: Candidozyma auris
Source: Gene Ontology annotations
Aspect: biological process
Evidence codes: IEA electronic annotation

Genes annotated directly (1):
- B9J08_001138: acts upstream of or within, IEA

GO term: positive regulation of cytoplasmic translation
Any process that activates or increases the frequency, rate or extent of cytoplasmic translation.
Identifier: GO:2000767
Parent terms: is a positive regulation of translation; is a regulation of cytoplasmic translation
Regulates: positively regulates cytoplasmic translation
